dilated cardiomyopathy 1W
Xenopus tropicalis, Alliance of Genome Resources disease annotations

A dilated cardiomyopathy that has material basis in mutation in the VCL gene on chromosome 10q22.2.

Identifier: DOID:0110446
Synonyms: CMD1W
Parent terms: is a monogenic disease; is a dilated cardiomyopathy
Evidence codes: IEA electronic annotation

Associated genes (1):
- vcl (vinculin): implicated via orthology, IEA based on VCL (Hsa)
